Set: GOBP_HETEROPHILIC_CELL_CELL_ADHESION
Species: Mus musculus
Database: MSigDB 2026.2.Mm, GO biological process
Description: heterophilic cell-cell adhesion
Exact source: GO:0007157

Members (52):
L1cam, Cxadr, Ceacam5, Negr1, Itga4, Ptprd, Scarf1, Crb2, Sele, Vcam1, Cd24a, Il1rapl1, Amigo1, Grid2, Itga5, Cadm1, Nlgn1, Alcam, Selp, Cd6, Amigo2, Cdh4, Igsf23, Crb1, Cdh2,
Nectin4, Dchs1, Ccdc141, Ceacam18, Crtam, Opcml, Colec10, Amigo3, Nrxn1, Itgal, Sell, Umod, Nectin1, Lsamp, Cbln1, Cd164, Hmcn1, Scarf2, Fat4, Iglon5, Lgals9, Ntm, Lgals1, Cadm3, Mcam,
Jaml, Nectin3
